Phenotype: chemical compound accumulation: increased (N(2)-acetyl-L-ornithine)
Species: Saccharomyces cerevisiae S288C
Database: Saccharomyces Genome Database phenotype annotations
Parent terms: is a chemical compound accumulation: increased

Genes whose perturbation gives this phenotype (4):
- RXT2 (Rxt2p): null, systematic mutation set PMID:20610602
- GAL83 (Gal83p): null, systematic mutation set PMID:20610602
- DIG2 (Dig2p): null, systematic mutation set PMID:20610602
- RIM20 (Rim20p): null, systematic mutation set PMID:20610602
